Compounds and their targets, Probes & Drugs
Organism: Homo sapiens

UDP-alpha-D-glucuronic acid: P2RY14 (agonist; biochemical pActivity 7.2; cellular pActivity 6.43); GALE (substrate)
α,β-difluoromethylene-UDP: P2RY14 (agonist; biochemical pActivity 7.2; cellular pActivity 7.2)
MRS2905: P2RY14 (agonist; biochemical pActivity 9.0)
MRS4183: P2RY14 (agonist; biochemical pActivity 9.02)
alpha.beta-methylene-2-thio-UDP: P2RY14 (agonist; biochemical pActivity 9.04)
MRS4174: P2RY14 (antagonist; biochemical pActivity 10.1; cellular pActivity 8.83)
MRS4478: P2RY14 (antagonist; biochemical pActivity 6.57; cellular pActivity 6.04)
MRS4625: P2RY14 (antagonist; biochemical pActivity 7.56)
MRS4833: P2RY14 (antagonist; biochemical pActivity 8.23)
BPTU: P2RY14 (biochemical pActivity 5.46); P2RY1 (allosteric modulator; biochemical pActivity 6.92; cellular pActivity 6.55)
PD059736: P2RY14 (cellular pActivity 5.6)
Uridine-5'-Diphosphate-Mannose: P2RY14 (cellular pActivity 6.04)
UDP-?-D-Glucose (sodium salt) : P2RY14 (cellular pActivity 6.23)
PD059386: P2RY14 (cellular pActivity 6.25)
PD243411: P2RY14 (cellular pActivity 7.59)
PD243237: P2RY14 (cellular pActivity 7.61)
PD243241: P2RY14 (cellular pActivity 7.66)
PD243510: P2RY14 (cellular pActivity 7.79)
PD243235: P2RY14 (cellular pActivity 7.91)
PD243762: P2RY14 (cellular pActivity 7.91)
PD243230: P2RY14 (cellular pActivity 8.03)
PD243236: P2RY14 (cellular pActivity 8.06)
PD243511: P2RY14 (cellular pActivity 8.32)
PD243234: P2RY14 (cellular pActivity 8.7)
P2Y14R antagonist 2: P2RY14 (cellular pActivity 9.4)
MRS2768: P2RY2 (agonist; biochemical pActivity 5.7)
UTPgammaS: P2RY2 (agonist; biochemical pActivity 5.8; cellular pActivity 6.04)
DENUFOSOL: P2RY2 (agonist; biochemical pActivity 6.7; cellular pActivity 6.66; drug target); P2RY4 (agonist; biochemical pActivity 6.1; cellular pActivity 6.85); P2RY6 (cellular pActivity 6.02)
DIQUAFOSOL: P2RY2 (agonist; biochemical pActivity 7.0; cellular pActivity 6.72; drug target); P2RY4 (agonist; biochemical pActivity 6.4; cellular pActivity 6.89); P2RY6 (biochemical pActivity 5.7; cellular pActivity 5.32)
AR-C126313: P2RY2 (antagonist; biochemical pActivity 6.0)
AR-C118925XX: P2RY2 (antagonist; biochemical pActivity 6.0; cellular pActivity 7.42)
CHEMBL2333767: P2RY2 (biochemical pActivity 5.57); P2RY14 (biochemical pActivity 5.63); P2RY1 (biochemical pActivity 7.7; cellular pActivity 7.7)
MRS 2768 tetrasodium salt: P2RY2 (biochemical pActivity 5.72; cellular pActivity 5.64)
PSB-0952: P2RY2 (cellular pActivity 4.52); NT5E (cellular pActivity 6.58); P2RY6 (cellular pActivity 5.0)
CHEMBL3220046: P2RY2 (cellular pActivity 5.21); P2RY6 (cellular pActivity 7.41)
PD119333: P2RY2 (cellular pActivity 5.22); P2RY4 (cellular pActivity 6.22)
P2Y2R/GPR17 antagonist 1: P2RY2 (cellular pActivity 5.32); GPR17 (cellular pActivity 5.78)
CHEMBL3220052: P2RY2 (cellular pActivity 5.6); P2RY6 (cellular pActivity 8.05)
N4-phenylethoxycytidine-5'-triphosphate: P2RY2 (cellular pActivity 5.92); P2RY6 (cellular pActivity 5.92); P2RY4 (agonist; biochemical pActivity 7.14; cellular pActivity 7.14)
Deoxyuridine-5'-Triphosphate: P2RY2 (cellular pActivity 5.97)
